Organism: Canis lupus familiaris
Source: Gene Ontology annotations
Aspect: biological process
Evidence codes: IEA electronic annotation; ISS sequence or structural similarity

Genes annotated directly (2):
- HSPA9 (heat shock protein family A (Hsp70) member 9): involved in, IEA; ISS
- IL17D (interleukin 17D): involved in, IEA

Further genes annotated to more specific terms (48):
ANXA1, ASCL2, BMP4, C1QC, CCL3, CD69, CDK6, CLEC12A, CTLA4, FBN1, FBXW7, FOXJ1, FOXP3, FSTL3, GLI3, GPR137, GPR137B, GPR55, HMGB1, HOXA7, IHH, IL2, IL4, INPP5D, IRF1,
JAK3, LAG3, LOXL3, LRRC17, MAFB, MYC, QKI, RARA, RC3H1, RC3H2, SFRP1, SMAD7, SOCS5, STAT5A, TBX21, TCTA, TMEM131L, TMEM176A, TMEM176B, TMEM178A, TNFAIP6, ZBTB7B, ZFPM1

GO term: negative regulation of hemopoiesis
Any process that stops, prevents or reduces the frequency, rate or extent of hemopoiesis.
Identifier: GO:1903707
Synonyms: down regulation of blood cell biosynthesis; down regulation of blood cell formation; down regulation of haemopoiesis; down regulation of hematopoiesis; down regulation of hemopoiesis; down-regulation of blood cell biosynthesis
Parent terms: is a negative regulation of immune system process; is a negative regulation of cell development; is a negative regulation of multicellular organismal process; is a regulation of hemopoiesis
Regulates: negatively regulates hemopoiesis
Child terms with annotated genes: negative regulation of leukocyte differentiation (48)
